# CAL-12T

Organism: Homo sapiens
Source: Harmonizome dataset Sanger Dependency Map Cancer Cell Line Proteomics
Set type: cell line
Association: gene-cell line associations by differential expression of genes across cell lines
Measurement: protein expression by mass spectrometry

cell line derived from Non-Small Cell Lung Carcinoma Tumour (Cell Model Passports, SIDM00939)

Higher abundance (99):
- ABCG2 (ATP binding cassette subfamily G member 2 (JR blood group))
- ABHD10 (abhydrolase domain containing 10, depalmitoylase)
- ACSF2 (acyl-CoA synthetase family member 2)
- ACSL3 (acyl-CoA synthetase long chain family member 3)
- ALK (ALK receptor tyrosine kinase)
- ARL2 (ARF like GTPase 2)
- BPHL (biphenyl hydrolase like)
- CCDC170 (coiled-coil domain containing 170)
- CGN (cingulin)
- CHCHD6 (coiled-coil-helix-coiled-coil-helix domain containing 6)
- COMT (catechol-O-methyltransferase)
- CORO1A (coronin 1A)
- DARS2 (aspartyl-tRNA synthetase 2, mitochondrial)
- DHODH (dihydroorotate dehydrogenase (quinone))
- DHRS7 (dehydrogenase/reductase 7)
- DLST (dihydrolipoamide S-succinyltransferase)
- EEFSEC (eukaryotic elongation factor, selenocysteine-tRNA specific)
- EFEMP1 (EGF-like fibulin extracellular matrix protein 1)
- FAT1 (FAT atypical cadherin 1)
- FHOD1 (formin homology 2 domain containing 1)
- FREM3 (FRAS1 related extracellular matrix 3)
- GLRX5 (glutaredoxin 5)
- GLUL (glutamate-ammonia ligase)
- GOT2 (glutamic-oxaloacetic transaminase 2)
- HTRA2 (HtrA serine peptidase 2)
- INF2 (inverted formin 2)
- IRF6 (interferon regulatory factor 6)
- ITGA2 (integrin subunit alpha 2)
- IVD (isovaleryl-CoA dehydrogenase)
- KIF22 (kinesin family member 22)
- KRT75 (keratin 75)
- L2HGDH (L-2-hydroxyglutarate dehydrogenase)
- LANCL2 (LanC like glutathione S-transferase 2)
- LARS2 (leucyl-tRNA synthetase 2, mitochondrial)
- LIMA1 (LIM domain and actin binding 1)
- LIPA (lipase A, lysosomal acid type)
- LOC105375028 (uncharacterized LOC105375028)
- LPCAT4 (lysophosphatidylcholine acyltransferase 4)
- LSS (lanosterol synthase)
- LTV1 (LTV1 ribosome biogenesis factor)
- LYRM4 (LYR motif containing 4)
- MACROD1 (mono-ADP ribosylhydrolase 1)
- MAGEA4 (MAGE family member A4)
- ME3 (malic enzyme 3)
- MED15 (mediator complex subunit 15)
- MED4 (mediator complex subunit 4)
- MGME1 (mitochondrial genome maintenance exonuclease 1)
- MND1 (meiotic nuclear divisions 1)
- MRI1 (methylthioribose-1-phosphate isomerase 1)
- MTERF4 (mitochondrial transcription termination factor 4)
- MTHFD1L (methylenetetrahydrofolate dehydrogenase (NADP+ dependent) 1 like)
- MTIF2 (mitochondrial translational initiation factor 2)
- MTND2P3 (MT-ND2 pseudogene 3)
- MTSS1 (MTSS I-BAR domain containing 1)
- MYH3 (myosin heavy chain 3)
- NFS1 (NFS1 cysteine desulfurase)
- NLN (neurolysin)
- NUF2 (NUF2 component of NDC80 kinetochore complex)
- ORC4 (origin recognition complex subunit 4)
- OXA1L (OXA1L mitochondrial inner membrane insertase)
- PCBD2 (pterin-4 alpha-carbinolamine dehydratase 2)
- PEX6 (peroxisomal biogenesis factor 6)
- PLGRKT (plasminogen receptor with a C-terminal lysine)
- PODXL (podocalyxin like)
- POSTN (periostin)
- PTGES (prostaglandin E synthase)
- RMDN1 (regulator of microtubule dynamics 1)
- RTN4IP1 (reticulon 4 interacting protein 1)
- SDF2L1 (stromal cell derived factor 2 like 1)
- SDHA (succinate dehydrogenase complex flavoprotein subunit A)
- SDHAF2 (succinate dehydrogenase complex assembly factor 2)
- SIRT2 (sirtuin 2)
- SLC27A4 (solute carrier family 27 member 4)
- SLC44A2 (solute carrier family 44 member 2 (CTL2 blood group))
- SPTLC2 (serine palmitoyltransferase long chain base subunit 2)
- SRMS (src-related kinase lacking C-terminal regulatory tyrosine and N-terminal myristylation sites)
- SRSF9 (serine and arginine rich splicing factor 9)
- SYNJ2BP (synaptojanin 2 binding protein)
- TADA2B (transcriptional adaptor 2B)
- TAF5 (TATA-box binding protein associated factor 5)
- TBC1D15 (TBC1 domain family member 15)
- TGM3 (transglutaminase 3)
- TIMCC (TIM double twin CX3C motif chaperone)
- TJP1 (tight junction protein 1)
- TMED3 (transmembrane p24 trafficking protein 3)
- TMED4 (transmembrane p24 trafficking protein 4)
- TMEM126A (transmembrane protein 126A)
- TMEM205 (transmembrane protein 205)
- TMEM209 (transmembrane protein 209)
- TMOD3 (tropomodulin 3)
- TMX1 (thioredoxin related transmembrane protein 1)
- TRDN (triadin)
- TXNRD2 (thioredoxin reductase 2)
- TYSND1 (trypsin like peroxisomal matrix peptidase 1)
- UACA (uveal autoantigen with coiled-coil domains and ankyrin repeats)
- USP28 (ubiquitin specific peptidase 28)
- YRDC (yrdC N6-threonylcarbamoyltransferase domain containing)
- ZC3H8 (zinc finger CCCH-type containing 8)
- ZMYM4 (zinc finger MYM-type containing 4)

Lower abundance (99):
ANKZF1, TTLL12, POLR1A, COPA, SZRD1, RPS28, STAMBP, LOC105374685, SRP72, RBM5, RPS13, AP1S1, RPS4X, RPL21, SND1, GMPPB, DBNL, GSTP1, RPL8, COXFA4, COPB2, PNO1, CDC42BPB, RPL9, RPS11,
EIF1AD, SRP19, PPP4R1, RPS18, SORBS3, RPS8, SETD3, RPL35A, CHMP1B, PELO, UBAP2, COPB1, RPS26, PRIM1, CNOT3, YJU2, RNASEH2B, UXT, RPS16, SIRT6, RPS3, CEP131, RPS3A, PCBP2, MIX23,
PRKRA, WDR77, AP3S1, CHMP2B, CDC16, PPP2R2A, ARCN1, TOPBP1, LOC105376171, PRIM2, CCDC22, NDUFS5, RPS10, DRG1, RPL17, RPS2, KIF3B, UPF1, GRB2, RPS7, KRT33B, RPS19, EIF5B, RPL31, WASL,
ARHGAP1, RANGAP1, EIF3D, EIF4A1, EIF3K, YWHAG, RPS23, RAB3GAP1, TUBGCP2, TMEM120A, RPS6, RPS20, ANKFY1, POLR1C, ARFIP2, AP3B1, WDR11, CCDC124, GSPT1, RPS14, NACA2, G3BP1, RPSA, DDX3X

Link: https://cellmodelpassports.sanger.ac.uk/passports/SIDM00939
